GO term: L-tyrosine:2-oxoglutarate transaminase activity
Species: Mus musculus
Database: Gene Ontology annotations
Description: Catalysis of the reaction: L-tyrosine + 2-oxoglutarate = 3-(4-hydroxyphenyl)pyruvate + L-glutamate.
Identifier: GO:0004838
Synonyms: L-tyrosine-2-oxoglutarate transaminase activity; L-tyrosine:2-oxoglutarate aminotransferase activity
Parent terms: is a aromatic-amino-acid:2-oxoglutarate transaminase activity
Aspect: molecular function
Evidence codes: IBA biological aspect of ancestor; IDA direct assay; IEA electronic annotation; ISO sequence orthology

Genes annotated directly (1):
- Tat (tyrosine aminotransferase): enables, IDA PMID:21153519; IEA; IBA; ISO
